Organism: Homo sapiens
Source: miEAA, NPInter mature

microRNAs (1):
hsa-miR-455-3p

microRNA set: FAM149B1
